# protein-macromolecule adaptor activity

Organism: Candida tropicalis MYA-3404
Source: Gene Ontology annotations
Aspect: molecular function
Evidence codes: IEA electronic annotation

An adaptor activity that brings together two or more macromolecules in contact, permitting those molecules to function in a coordinated way. The adaptor can bring together two proteins, or a protein and another macromolecule such as a lipid or a nucleic acid.

Genes annotated directly (3):
- SLA2 (Sla2p): enables, IEA
- SLA1 (cytoskeletal protein-binding protein): enables, IEA
- TBF1 (Tbf1p): enables, IEA

Further genes annotated to more specific terms (8):
BDF1, CTRG_04361, CTRG_05453, KIS1, KIS2, PEP12, SSO2, TLG2

Identifier: GO:0030674
Synonyms: protein binding, bridging
Parent terms: is a molecular adaptor activity
Child terms with annotated genes: SNAP receptor activity (5); signaling adaptor activity (2); chromatin-protein adaptor activity (1)
